# PD129276

Organism: Homo sapiens
Source: Probes & Drugs

Targets (11):
- HDAC4 (histone deacetylase 4): biochemical pActivity 7.85
- HDAC9 (histone deacetylase 9): biochemical pActivity 7.85
- HDAC7 (histone deacetylase 7): biochemical pActivity 7.85
- HDAC6 (histone deacetylase 6): biochemical pActivity 7.85
- HDAC10 (histone deacetylase 10): biochemical pActivity 7.85
- HDAC1 (histone deacetylase 1): biochemical pActivity 7.85
- HDAC2 (histone deacetylase 2): biochemical pActivity 7.85
- HDAC5 (histone deacetylase 5): biochemical pActivity 7.85
- HDAC3 (histone deacetylase 3): biochemical pActivity 8.29
- HDAC8 (histone deacetylase 8): biochemical pActivity 7.85
- HDAC11 (histone deacetylase 11): biochemical pActivity 7.85
